Compound: WAY-344225
Species: Homo sapiens
Database: Probes & Drugs

Targets (7):
- CYP2C19 (cytochrome P450 family 2 subfamily C member 19): biochemical pActivity 7.6
- HTT (huntingtin): biochemical pActivity 4.95
- CYP1A2 (cytochrome P450 family 1 subfamily A member 2): biochemical pActivity 6.9
- CYP2D6 (cytochrome P450 family 2 subfamily D member 6 (gene/pseudogene)): biochemical pActivity 6.0
- RORC (RAR related orphan receptor C): biochemical pActivity 4.45
- CYP2C9 (cytochrome P450 family 2 subfamily C member 9): biochemical pActivity 7.7
- CYP3A4 (cytochrome P450 family 3 subfamily A member 4): biochemical pActivity 6.4
